Organism: Homo sapiens
Source: CellMarker 2.0
Tissue: Lymph
Condition: T-cell Lymphoma

Marker genes (3):
- ATP5F1C (ATP synthase F1 subunit gamma): reported as ATP5C1; review (PMID 32713511)
- NUSAP1 (nucleolar and spindle associated protein 1): review (PMID 32713511)
- PCNA (proliferating cell nuclear antigen): review (PMID 32713511)

Cell type: Lymphocyte, Lymph, T-cell Lymphoma
Cell Ontology: CL:0000542
Papers: Defining the Skin Cellular Community UsingSingle-Cell Genomics to Advance PrecisionMedicine. The Journal of investigative dermatology 2020 (PMID 32713511)
